Phenotype: vegetative growth: normal rate (part 2 of 5)
Species: Candida albicans SC5314
Database: Candida Genome Database phenotype annotations
Description: Growth under standard culture conditions (liquid or solid media).

Genes whose perturbation gives this phenotype, continued:
- CAALFM_C209980WA: repressible, homozygous diploid, large-scale survey, under repressive conditions PMID:34764269
- CAALFM_C210010CA: repressible, homozygous diploid, large-scale survey, under repressive conditions PMID:34764269
- CAALFM_C210050WA: repressible, homozygous diploid, large-scale survey, under repressive conditions PMID:34764269
- CAALFM_C210600WA: repressible, homozygous diploid, large-scale survey, under repressive conditions PMID:34764269
- CAALFM_C210630WA: null, homozygous diploid, systematic mutation set, liquid synthetic complete medium PMID:20543849
- CAALFM_C210700CA: repressible, homozygous diploid, large-scale survey, under repressive conditions PMID:34764269
- CAALFM_C210720CA (uncharacterized protein): null, homozygous diploid, systematic mutation set, liquid synthetic complete medium PMID:20543849
- CAALFM_C300210CA: null, homozygous diploid, systematic mutation set, liquid synthetic complete medium PMID:20543849; repressible, homozygous diploid, large-scale survey, under repressive conditions PMID:34764269
- CAALFM_C300310CA: repressible, homozygous diploid, large-scale survey, under repressive conditions PMID:34764269
- CAALFM_C300340WA: repressible, homozygous diploid, large-scale survey, under repressive conditions PMID:34764269
- CAALFM_C300510WA: repressible, homozygous diploid, large-scale survey, under repressive conditions PMID:34764269
- CAALFM_C300570CA: null, homozygous diploid, systematic mutation set, liquid synthetic complete medium PMID:20543849
- CAALFM_C300940WA: repressible, homozygous diploid, large-scale survey, under repressive conditions PMID:34764269
- CAALFM_C301180CA: null, homozygous diploid, systematic mutation set, liquid synthetic complete medium PMID:20543849
- CAALFM_C301210CA: repressible, homozygous diploid, large-scale survey, under repressive conditions PMID:34764269
- CAALFM_C301220WA: repressible, homozygous diploid, large-scale survey, under repressive conditions PMID:34764269
- CAALFM_C301260CA (uncharacterized protein): null, homozygous diploid, systematic mutation set, liquid synthetic complete medium PMID:20543849
- CAALFM_C301850WA (mitochondrial 37S ribosomal protein mS43): repressible, homozygous diploid, large-scale survey, under repressive conditions PMID:34764269
- CAALFM_C301900CA: null, homozygous diploid, systematic mutation set, liquid synthetic complete medium PMID:20543849
- CAALFM_C301940CA: null, homozygous diploid, systematic mutation set, liquid synthetic complete medium PMID:20543849
- CAALFM_C302030WA: null, homozygous diploid, systematic mutation set, liquid synthetic complete medium PMID:20543849
- CAALFM_C302120WA: null, homozygous diploid, systematic mutation set, liquid synthetic complete medium PMID:20543849
- CAALFM_C302670WA: repressible, homozygous diploid, large-scale survey, under repressive conditions PMID:34764269
- CAALFM_C302690CA: repressible, homozygous diploid, large-scale survey, under repressive conditions PMID:34764269
- CAALFM_C302720WA: repressible, homozygous diploid, large-scale survey, under repressive conditions PMID:34764269
- CAALFM_C302760CA: null, homozygous diploid, systematic mutation set, liquid synthetic complete medium PMID:20543849
- CAALFM_C302770CA: null, homozygous diploid, systematic mutation set, liquid synthetic complete medium PMID:20543849
- CAALFM_C302870CA: null, homozygous diploid, systematic mutation set, liquid synthetic complete medium PMID:20543849
- CAALFM_C303080WA: null, homozygous diploid, systematic mutation set, liquid synthetic complete medium PMID:20543849
- CAALFM_C303380WA: null, homozygous diploid, systematic mutation set, liquid synthetic complete medium PMID:20543849
- CAALFM_C303410CA (uncharacterized protein): repressible, homozygous diploid, large-scale survey, under repressive conditions PMID:34764269
- CAALFM_C303440CA: null, homozygous diploid, systematic mutation set, liquid synthetic complete medium PMID:20543849
- CAALFM_C303470WA: repressible, homozygous diploid, large-scale survey, under repressive conditions PMID:34764269
- CAALFM_C303680WA: null, homozygous diploid, systematic mutation set, liquid synthetic complete medium PMID:20543849; repressible, homozygous diploid, large-scale survey, under repressive conditions PMID:34764269
- CAALFM_C304310CA: null, homozygous diploid, systematic mutation set, liquid synthetic complete medium PMID:20543849
- CAALFM_C304420WA: null, homozygous diploid, systematic mutation set, liquid synthetic complete medium PMID:20543849
- CAALFM_C304790WA: null, homozygous diploid, systematic mutation set, liquid synthetic complete medium PMID:20543849
- CAALFM_C304870WA: repressible, homozygous diploid, large-scale survey, under repressive conditions PMID:34764269
- CAALFM_C304970CA: repressible, homozygous diploid, large-scale survey, under repressive conditions PMID:34764269
- CAALFM_C305110WA: repressible, homozygous diploid, large-scale survey, under repressive conditions PMID:34764269
- CAALFM_C305550CA: null, homozygous diploid, systematic mutation set, liquid synthetic complete medium PMID:20543849
- CAALFM_C305680WA (E2 ubiquitin-conjugating protein): null, homozygous diploid, systematic mutation set, liquid synthetic complete medium PMID:20543849; repressible, homozygous diploid, large-scale survey, under repressive conditions PMID:34764269
- CAALFM_C305850WA: repressible, homozygous diploid, large-scale survey, under repressive conditions PMID:34764269
- CAALFM_C305900WA: null, homozygous diploid, systematic mutation set, liquid synthetic complete medium PMID:20543849
- CAALFM_C305950WA (uncharacterized protein): repressible, homozygous diploid, large-scale survey, under repressive conditions PMID:34764269
- CAALFM_C306150WA: null, homozygous diploid, systematic mutation set, liquid synthetic complete medium PMID:20543849
- CAALFM_C306560WA: repressible, homozygous diploid, large-scale survey, under repressive conditions PMID:34764269
- CAALFM_C306740WA: repressible, homozygous diploid, large-scale survey, under repressive conditions PMID:34764269
- CAALFM_C306950WA: repressible, homozygous diploid, large-scale survey, under repressive conditions PMID:34764269
- CAALFM_C306990WA: null, homozygous diploid, systematic mutation set, liquid synthetic complete medium PMID:20543849
- CAALFM_C307400WA: repressible, homozygous diploid, large-scale survey, under repressive conditions PMID:34764269
- CAALFM_C307420WA: repressible, homozygous diploid, large-scale survey, under repressive conditions PMID:34764269
- CAALFM_C307630CA: repressible, homozygous diploid, large-scale survey, under repressive conditions PMID:34764269
- CAALFM_C307670WA: null, homozygous diploid, systematic mutation set, liquid synthetic complete medium PMID:20543849
- CAALFM_C307850WA: repressible, homozygous diploid, large-scale survey, under repressive conditions PMID:34764269
- CAALFM_C400050WA: repressible, homozygous diploid, large-scale survey, under repressive conditions PMID:34764269
- CAALFM_C400080CA: repressible, homozygous diploid, large-scale survey, under repressive conditions PMID:34764269; null, homozygous diploid, systematic mutation set, liquid synthetic complete medium PMID:20543849
- CAALFM_C400190WA: null, homozygous diploid, systematic mutation set, liquid synthetic complete medium PMID:20543849
- CAALFM_C400260WA: null, homozygous diploid, systematic mutation set, liquid synthetic complete medium PMID:20543849
- CAALFM_C400290CA: null, homozygous diploid, systematic mutation set, liquid synthetic complete medium PMID:20543849
- CAALFM_C400530CA: null, homozygous diploid, systematic mutation set, liquid synthetic complete medium PMID:20543849
- CAALFM_C400580WA: null, homozygous diploid, systematic mutation set, liquid synthetic complete medium PMID:20543849
- CAALFM_C400680WA: null, homozygous diploid, systematic mutation set, liquid synthetic complete medium PMID:20543849
- CAALFM_C400850CA: null, homozygous diploid, systematic mutation set, liquid synthetic complete medium PMID:20543849
- CAALFM_C401090CA: null, homozygous diploid, systematic mutation set, liquid synthetic complete medium PMID:20543849
- CAALFM_C401120CA: null, homozygous diploid, systematic mutation set, liquid synthetic complete medium PMID:20543849
- CAALFM_C401290WA: null, homozygous diploid, systematic mutation set, liquid synthetic complete medium PMID:20543849
- CAALFM_C401340WA: repressible, homozygous diploid, large-scale survey, under repressive conditions PMID:34764269
- CAALFM_C401460CA: null, homozygous diploid, systematic mutation set, liquid synthetic complete medium PMID:20543849
- CAALFM_C401470WA: repressible, homozygous diploid, large-scale survey, under repressive conditions PMID:34764269
- CAALFM_C401710CA: repressible, homozygous diploid, large-scale survey, under repressive conditions PMID:34764269
- CAALFM_C401730CA: repressible, homozygous diploid, large-scale survey, under repressive conditions PMID:34764269
- CAALFM_C401780CA: repressible, homozygous diploid, large-scale survey, under repressive conditions PMID:34764269
- CAALFM_C402160CA: repressible, homozygous diploid, large-scale survey, under repressive conditions PMID:34764269
- CAALFM_C402210WA: null, homozygous diploid, systematic mutation set, liquid synthetic complete medium PMID:20543849
- CAALFM_C402240CA: null, homozygous diploid, systematic mutation set, liquid synthetic complete medium PMID:20543849
- CAALFM_C402720CA: null, homozygous diploid, systematic mutation set, liquid synthetic complete medium PMID:20543849
- CAALFM_C402770CA: repressible, homozygous diploid, large-scale survey, under repressive conditions PMID:34764269
- CAALFM_C402850WA: repressible, homozygous diploid, large-scale survey, under repressive conditions PMID:34764269
- CAALFM_C402920WA (uncharacterized protein): null, homozygous diploid, systematic mutation set, liquid synthetic complete medium PMID:20543849
- CAALFM_C403050CA: null, homozygous diploid, systematic mutation set, liquid synthetic complete medium PMID:20543849
- CAALFM_C403140CA: repressible, homozygous diploid, large-scale survey, under repressive conditions PMID:34764269
- CAALFM_C403160CA: repressible, homozygous diploid, large-scale survey, under repressive conditions PMID:34764269
- CAALFM_C403170WA (Smc5-Smc6 complex subunit): repressible, homozygous diploid, large-scale survey, under repressive conditions PMID:34764269
- CAALFM_C403200CA (hydroxyacyl-thioester dehydratase): repressible, homozygous diploid, large-scale survey, under repressive conditions PMID:34764269
- CAALFM_C403230CA: repressible, homozygous diploid, large-scale survey, under repressive conditions PMID:34764269
- CAALFM_C403530WA: repressible, homozygous diploid, large-scale survey, under repressive conditions PMID:34764269
- CAALFM_C403560WA: repressible, homozygous diploid, large-scale survey, under repressive conditions PMID:34764269
- CAALFM_C403600CA: null, homozygous diploid, systematic mutation set, liquid synthetic complete medium PMID:20543849
- CAALFM_C403710CA (uncharacterized protein): repressible, homozygous diploid, large-scale survey, under repressive conditions PMID:34764269
- CAALFM_C403770WA: repressible, homozygous diploid, large-scale survey, under repressive conditions PMID:34764269
- CAALFM_C403780CA: repressible, homozygous diploid, large-scale survey, under repressive conditions PMID:34764269
- CAALFM_C403930CA: repressible, homozygous diploid, large-scale survey, under repressive conditions PMID:34764269
- CAALFM_C404180CA: null, homozygous diploid, systematic mutation set, liquid synthetic complete medium PMID:20543849
- CAALFM_C404360WA: null, homozygous diploid, systematic mutation set, liquid synthetic complete medium PMID:20543849
- CAALFM_C404440WA: repressible, homozygous diploid, large-scale survey, under repressive conditions PMID:34764269
- CAALFM_C404600CA: repressible, homozygous diploid, large-scale survey, under repressive conditions PMID:34764269
- CAALFM_C404800WA: null, homozygous diploid, systematic mutation set, liquid synthetic complete medium PMID:20543849
- CAALFM_C404920WA: repressible, homozygous diploid, large-scale survey, under repressive conditions PMID:34764269
- CAALFM_C405180CA: repressible, homozygous diploid, large-scale survey, under repressive conditions PMID:34764269
- CAALFM_C405250WA: repressible, homozygous diploid, large-scale survey, under repressive conditions PMID:34764269
- CAALFM_C405400CA: null, homozygous diploid, systematic mutation set, liquid synthetic complete medium PMID:20543849
- CAALFM_C405580CA: repressible, homozygous diploid, large-scale survey, under repressive conditions PMID:34764269; null, homozygous diploid, systematic mutation set, liquid synthetic complete medium PMID:20543849
- CAALFM_C405590WA: repressible, homozygous diploid, large-scale survey, under repressive conditions PMID:34764269
- CAALFM_C405810WA (uncharacterized protein): null, homozygous diploid, systematic mutation set, liquid synthetic complete medium PMID:20543849
- CAALFM_C405890WA: repressible, homozygous diploid, large-scale survey, under repressive conditions PMID:34764269; null, homozygous diploid, systematic mutation set, liquid synthetic complete medium PMID:20543849
- CAALFM_C405970WA (uncharacterized protein): null, homozygous diploid, systematic mutation set, liquid synthetic complete medium PMID:20543849
- CAALFM_C406450WA: repressible, homozygous diploid, large-scale survey, under repressive conditions PMID:34764269
- CAALFM_C406640CA: null, homozygous diploid, systematic mutation set, liquid synthetic complete medium PMID:20543849
- CAALFM_C406730CA (Imp2'p): repressible, homozygous diploid, large-scale survey, under repressive conditions PMID:34764269
- CAALFM_C406740CA: repressible, homozygous diploid, large-scale survey, under repressive conditions PMID:34764269
- CAALFM_C406960WA: repressible, homozygous diploid, large-scale survey, under repressive conditions PMID:34764269
- CAALFM_C407010CA: null, homozygous diploid, systematic mutation set, liquid synthetic complete medium PMID:20543849
- CAALFM_C407040WA: null, homozygous diploid, systematic mutation set, liquid synthetic complete medium PMID:20543849
- CAALFM_C500030WA (mitochondrial 54S ribosomal protein uL1m): repressible, homozygous diploid, large-scale survey, under repressive conditions PMID:34764269
- CAALFM_C500140CA: repressible, homozygous diploid, large-scale survey, under repressive conditions PMID:34764269
- CAALFM_C500160WA (uncharacterized protein): repressible, homozygous diploid, large-scale survey, under repressive conditions PMID:34764269
- CAALFM_C500400CA: repressible, homozygous diploid, large-scale survey, under repressive conditions PMID:34764269
- CAALFM_C500810CA: null, homozygous diploid, systematic mutation set, liquid synthetic complete medium PMID:20543849
- CAALFM_C501490CA: repressible, homozygous diploid, large-scale survey, under repressive conditions PMID:34764269
- CAALFM_C501530CA: repressible, homozygous diploid, large-scale survey, under repressive conditions PMID:34764269
- CAALFM_C501710CA: repressible, homozygous diploid, large-scale survey, under repressive conditions PMID:34764269
- CAALFM_C502620CA: repressible, homozygous diploid, large-scale survey, under repressive conditions PMID:34764269
- CAALFM_C503260CA: null, homozygous diploid, systematic mutation set, liquid synthetic complete medium PMID:20543849
- CAALFM_C503470CA: null, homozygous diploid, systematic mutation set, liquid synthetic complete medium PMID:20543849
- CAALFM_C503510CA: null, homozygous diploid, systematic mutation set, liquid synthetic complete medium PMID:20543849
- CAALFM_C503550WA (nucleoporin): repressible, homozygous diploid, large-scale survey, under repressive conditions PMID:34764269
- CAALFM_C503560WA: repressible, homozygous diploid, large-scale survey, under repressive conditions PMID:34764269
- CAALFM_C503650CA: null, homozygous diploid, systematic mutation set, liquid synthetic complete medium PMID:20543849
- CAALFM_C503690WA: null, homozygous diploid, systematic mutation set, liquid synthetic complete medium PMID:20543849
- CAALFM_C503710CA: null, homozygous diploid, systematic mutation set, liquid synthetic complete medium PMID:20543849
- CAALFM_C503740WA: repressible, homozygous diploid, large-scale survey, under repressive conditions PMID:34764269
- CAALFM_C503810CA: repressible, homozygous diploid, large-scale survey, under repressive conditions PMID:34764269
- CAALFM_C503870CA: repressible, homozygous diploid, large-scale survey, under repressive conditions PMID:34764269
- CAALFM_C504030WA: repressible, homozygous diploid, large-scale survey, under repressive conditions PMID:34764269
- CAALFM_C504120CA: null, homozygous diploid, systematic mutation set, liquid synthetic complete medium PMID:20543849
- CAALFM_C504320CA: null, homozygous diploid, systematic mutation set, liquid synthetic complete medium PMID:20543849
- CAALFM_C504410CA: repressible, homozygous diploid, large-scale survey, under repressive conditions PMID:34764269; null, homozygous diploid, systematic mutation set, liquid synthetic complete medium PMID:20543849
- CAALFM_C504940WA: null, homozygous diploid, systematic mutation set, liquid synthetic complete medium PMID:20543849
- CAALFM_C505180WA: null, homozygous diploid, systematic mutation set, liquid synthetic complete medium PMID:20543849
- CAALFM_C505210WA: null, homozygous diploid, systematic mutation set, liquid synthetic complete medium PMID:20543849
- CAALFM_C505460CA: repressible, homozygous diploid, large-scale survey, under repressive conditions PMID:34764269
- CAALFM_C600260WA: null, homozygous diploid, systematic mutation set, liquid synthetic complete medium PMID:20543849
- CAALFM_C600380CA: repressible, homozygous diploid, large-scale survey, under repressive conditions PMID:34764269
- CAALFM_C600390WA: repressible, homozygous diploid, large-scale survey, under repressive conditions PMID:34764269
- CAALFM_C600630WA: null, homozygous diploid, systematic mutation set, liquid synthetic complete medium PMID:20543849
- CAALFM_C600660CA: null, homozygous diploid, systematic mutation set, liquid synthetic complete medium PMID:20543849
- CAALFM_C600940CA: null, homozygous diploid, systematic mutation set, liquid synthetic complete medium PMID:20543849
- CAALFM_C600980CA: null, homozygous diploid, systematic mutation set, liquid synthetic complete medium PMID:20543849; repressible, homozygous diploid, large-scale survey, under repressive conditions PMID:34764269
- CAALFM_C601120CA: repressible, homozygous diploid, large-scale survey, under repressive conditions PMID:34764269
- CAALFM_C601200WA (uncharacterized protein): repressible, homozygous diploid, large-scale survey, under repressive conditions PMID:34764269
- CAALFM_C601300WA: null, homozygous diploid, systematic mutation set, liquid synthetic complete medium PMID:20543849
- CAALFM_C601350WA: null, homozygous diploid, systematic mutation set, liquid synthetic complete medium PMID:20543849
- CAALFM_C601460CA: null, homozygous diploid, systematic mutation set, liquid synthetic complete medium PMID:20543849
- CAALFM_C601590WA: repressible, homozygous diploid, large-scale survey, under repressive conditions PMID:34764269
- CAALFM_C601810WA: null, homozygous diploid, systematic mutation set, liquid synthetic complete medium PMID:20543849
- CAALFM_C601870CA: null, homozygous diploid, systematic mutation set, liquid synthetic complete medium PMID:20543849
- CAALFM_C601960WA: repressible, homozygous diploid, large-scale survey, under repressive conditions PMID:34764269
- CAALFM_C602140WA: null, homozygous diploid, systematic mutation set, liquid synthetic complete medium PMID:20543849
- CAALFM_C602290CA: null, homozygous diploid, systematic mutation set, liquid synthetic complete medium PMID:20543849
- CAALFM_C602300CA: repressible, homozygous diploid, large-scale survey, under repressive conditions PMID:34764269
- CAALFM_C602540CA: repressible, homozygous diploid, large-scale survey, under repressive conditions PMID:34764269
- CAALFM_C602550WA: repressible, homozygous diploid, large-scale survey, under repressive conditions PMID:34764269
- CAALFM_C602680WA (SNAP receptor): repressible, homozygous diploid, large-scale survey, under repressive conditions PMID:34764269
- CAALFM_C602740WA: null, homozygous diploid, systematic mutation set, liquid synthetic complete medium PMID:20543849
- CAALFM_C602790CA: repressible, homozygous diploid, large-scale survey, under repressive conditions PMID:34764269
- CAALFM_C602810CA: null, homozygous diploid, systematic mutation set, liquid synthetic complete medium PMID:20543849
- CAALFM_C603050CA (uncharacterized protein): repressible, homozygous diploid, large-scale survey, under repressive conditions PMID:34764269
- CAALFM_C603110CA: repressible, homozygous diploid, large-scale survey, under repressive conditions PMID:34764269
- CAALFM_C603220WA: repressible, homozygous diploid, large-scale survey, under repressive conditions PMID:34764269
- CAALFM_C603290WA: repressible, homozygous diploid, large-scale survey, under repressive conditions PMID:34764269
- CAALFM_C603310WA: null, homozygous diploid, systematic mutation set, liquid synthetic complete medium PMID:20543849
- CAALFM_C604050WA: null, homozygous diploid, systematic mutation set, liquid synthetic complete medium PMID:20543849
- CAALFM_C604080WA: repressible, homozygous diploid, large-scale survey, under repressive conditions PMID:34764269
- CAALFM_C604230WA: repressible, homozygous diploid, large-scale survey, under repressive conditions PMID:34764269
- CAALFM_C604260CA: repressible, homozygous diploid, large-scale survey, under repressive conditions PMID:34764269
- CAALFM_C604340WA: null, homozygous diploid, systematic mutation set, liquid synthetic complete medium PMID:20543849
- CAALFM_C604440CA: repressible, homozygous diploid, large-scale survey, under repressive conditions PMID:34764269
- CAALFM_C700140CA: repressible, homozygous diploid, large-scale survey, under repressive conditions PMID:34764269
- CAALFM_C700190WA: repressible, homozygous diploid, large-scale survey, under repressive conditions PMID:34764269
- CAALFM_C700240WA: null, homozygous diploid, systematic mutation set, liquid synthetic complete medium PMID:20543849
- CAALFM_C700260CA: null, homozygous diploid, systematic mutation set, liquid synthetic complete medium PMID:20543849
- CAALFM_C700340CA: null, homozygous diploid, systematic mutation set, liquid synthetic complete medium PMID:20543849; repressible, homozygous diploid, large-scale survey, under repressive conditions PMID:34764269
- CAALFM_C700600CA: repressible, homozygous diploid, large-scale survey, under repressive conditions PMID:34764269
- CAALFM_C700810WA: repressible, homozygous diploid, large-scale survey, under repressive conditions PMID:34764269
- CAALFM_C700840CA: null, homozygous diploid, systematic mutation set, liquid synthetic complete medium PMID:20543849
- CAALFM_C700910CA (uncharacterized protein): null, homozygous diploid, systematic mutation set, liquid synthetic complete medium PMID:20543849
- CAALFM_C701170CA: null, homozygous diploid, systematic mutation set, liquid synthetic complete medium PMID:20543849
- CAALFM_C701510WA: null, homozygous diploid, systematic mutation set, liquid synthetic complete medium PMID:20543849
- CAALFM_C701710WA: null, homozygous diploid, systematic mutation set, liquid synthetic complete medium PMID:20543849
- CAALFM_C701910CA: null, homozygous diploid, systematic mutation set, liquid synthetic complete medium PMID:20543849
- CAALFM_C701950WA: null, homozygous diploid, systematic mutation set, liquid synthetic complete medium PMID:20543849
- CAALFM_C702110WA: repressible, homozygous diploid, large-scale survey, under repressive conditions PMID:34764269; null, homozygous diploid, systematic mutation set, liquid synthetic complete medium PMID:20543849
- CAALFM_C702130WA: null, homozygous diploid, systematic mutation set, liquid synthetic complete medium PMID:20543849
- CAALFM_C702220CA (uncharacterized protein): repressible, homozygous diploid, large-scale survey, under repressive conditions PMID:34764269
- CAALFM_C702530CA: repressible, homozygous diploid, large-scale survey, under repressive conditions PMID:34764269
- CAALFM_C703140WA: null, homozygous diploid, systematic mutation set, liquid synthetic complete medium PMID:20543849
- CAALFM_C703150WA: null, homozygous diploid, systematic mutation set, liquid synthetic complete medium PMID:20543849
- CAALFM_C703210WA: repressible, homozygous diploid, large-scale survey, under repressive conditions PMID:34764269
- CAALFM_C703260CA: null, homozygous diploid, systematic mutation set, liquid synthetic complete medium PMID:20543849
- CAALFM_C703590CA: repressible, homozygous diploid, large-scale survey, under repressive conditions PMID:34764269
- CAALFM_C703620CA: repressible, homozygous diploid, large-scale survey, under repressive conditions PMID:34764269
- CAALFM_C703860WA: null, homozygous diploid, systematic mutation set, liquid synthetic complete medium PMID:20543849; repressible, homozygous diploid, large-scale survey, under repressive conditions PMID:34764269
- CAALFM_C704240CA: repressible, homozygous diploid, large-scale survey, under repressive conditions PMID:34764269
- CAALFM_CR00060CA: repressible, homozygous diploid, large-scale survey, under repressive conditions PMID:34764269
- CAALFM_CR00370WA: repressible, homozygous diploid, large-scale survey, under repressive conditions PMID:34764269; null, homozygous diploid, systematic mutation set, liquid synthetic complete medium PMID:20543849
- CAALFM_CR00710CA: null, homozygous diploid, systematic mutation set, liquid synthetic complete medium PMID:20543849
- CAALFM_CR00810WA: repressible, homozygous diploid, large-scale survey, under repressive conditions PMID:34764269
- CAALFM_CR00830WA: repressible, homozygous diploid, large-scale survey, under repressive conditions PMID:34764269
- CAALFM_CR01170WA: null, homozygous diploid, systematic mutation set, liquid synthetic complete medium PMID:20543849
- CAALFM_CR01280CA: null, homozygous diploid, systematic mutation set, liquid synthetic complete medium PMID:20543849
- CAALFM_CR01340WA (uncharacterized protein): null, homozygous diploid, systematic mutation set, liquid synthetic complete medium PMID:20543849
- CAALFM_CR01570WA: repressible, homozygous diploid, large-scale survey, under repressive conditions PMID:34764269
- CAALFM_CR02030CA: repressible, homozygous diploid, large-scale survey, under repressive conditions PMID:34764269
- CAALFM_CR02120CA: null, homozygous diploid, systematic mutation set, liquid synthetic complete medium PMID:20543849; repressible, homozygous diploid, large-scale survey, under repressive conditions PMID:34764269
- CAALFM_CR02440WA: repressible, homozygous diploid, large-scale survey, under repressive conditions PMID:34764269
- CAALFM_CR02460WA (uncharacterized protein): null, homozygous diploid, systematic mutation set, liquid synthetic complete medium PMID:20543849
- CAALFM_CR02510WA (uncharacterized protein): null, homozygous diploid, systematic mutation set, liquid synthetic complete medium PMID:20543849
- CAALFM_CR02630CA (Golgi transport complex subunit): repressible, homozygous diploid, large-scale survey, under repressive conditions PMID:34764269
- CAALFM_CR02700WA: repressible, homozygous diploid, large-scale survey, under repressive conditions PMID:34764269
- CAALFM_CR02780WA: null, homozygous diploid, systematic mutation set, liquid synthetic complete medium PMID:20543849
- CAALFM_CR02800CA: null, homozygous diploid, systematic mutation set, liquid synthetic complete medium PMID:20543849
- CAALFM_CR02930WA: null, homozygous diploid, systematic mutation set, liquid synthetic complete medium PMID:20543849; repressible, homozygous diploid, large-scale survey, under repressive conditions PMID:34764269
- CAALFM_CR03350CA: repressible, homozygous diploid, large-scale survey, under repressive conditions PMID:34764269
- CAALFM_CR03430WA: repressible, homozygous diploid, large-scale survey, under repressive conditions PMID:34764269
